# positive regulation of epithelial to mesenchymal transition involved in endocardial cushion formation

Organism: Homo sapiens
Source: miEAA, miRPathDB GO Biological process mature

microRNAs (6):
hsa-miR-145-5p, hsa-miR-148a-3p, hsa-miR-130a-3p, hsa-miR-199a-5p, hsa-miR-101-3p, hsa-miR-21-5p
